Organism: Candidozyma auris
Source: Gene Ontology annotations
Aspect: molecular function
Evidence codes: IMP mutant phenotype

Genes annotated directly (1):
- SCF1: enables, IMP PMID:37769084

Further genes annotated to more specific terms (1):
ALS5

GO term: extracellular matrix binding
Binding to a component of the extracellular matrix.
Identifier: GO:0050840
Synonyms: extracellular matrix constituent binding
Parent terms: is a binding
Child terms with annotated genes: laminin binding (1)
